# Gtr1-Gtr2 GTPase complex

Organism: Bos taurus
Source: Gene Ontology annotations
Aspect: cellular component
Evidence codes: IBA biological aspect of ancestor; IEA electronic annotation

A heterodimer GTPase complex. In S. cerevisiae, this complex contains Gtr1p and Gtr2p proteins.

Genes annotated directly (5):
- LOC507930 (ras-related GTP-binding protein C-like): part of, IBA
- RRAGB (Ras related GTP binding B): part of, IBA; IEA
- RRAGA (Ras related GTP binding A): part of, IBA
- RRAGD (Ras related GTP binding D): part of, IBA; IEA
- LOC539009 (ras-related GTP-binding protein A): part of, IBA

Identifier: GO:1990131
Parent terms: is a GTPase complex
